# RARB (retinoic acid receptor beta)

Organism: Homo sapiens
Source: GTRD 20.06
Method: at least one ChIP-seq meta-cluster of the factor in the promoter, -1000 to +100 bp from the transcription start site

Bound genes (7):
- MT-ND3 (mitochondrially encoded NADH dehydrogenase 3)
- MT-RNR1 (mitochondrially encoded 12S RNA)
- MT-TF (mitochondrially encoded tRNA phenylalanine)
- MT-ND4 (mitochondrially encoded NADH dehydrogenase 4)
- MT-TG (mitochondrially encoded tRNA glycine)
- MT-ND4L (mitochondrially encoded NADH 4L dehydrogenase)
- MT-TR (mitochondrially encoded tRNA arginine)
